submucosa of pelvic urethra of female
Mus musculus, Alliance of Genome Resources curated wild-type expression

The submucosa of pelvic urethra of female (smplur) (TS:25-TS:28) is the mesenchymal layer located below the muscularis mucosa of pelvic urethra, between the muscularis mucosa and muscle layer of pelvic urethra, comprised of mesenchymal/fibroblastic cells. Marked by Foxf1a mRNA at E17. Can be distinguished from the lamina propria of pelvic urethra as it does not express Snai1 mRNA at E17.

Identifier: EMAPA:36112
Parent terms: part of mesenchymal layer of pelvic urethra of female
Child terms with annotated genes: submucosa of ventral pelvic urethra of female (29); submucosa of dorsal pelvic urethra of female (29)
Aspect: anatomical structure

Genes expressed here (15):
- Tet1 (tet methylcytosine dioxygenase 1): (TS28, RNA in situ) PMID:23920106; (TS25, RNA in situ) PMID:23920106
- Apobec3 (apolipoprotein B mRNA editing enzyme, catalytic polypeptide 3): (TS25, RNA in situ) PMID:23920106
- Dnmt1 (DNA methyltransferase 1): (TS25, RNA in situ) PMID:23920106
- Dnmt3a (DNA methyltransferase 3A): (TS25, RNA in situ) PMID:23920106
- Apobec1 (apolipoprotein B mRNA editing enzyme, catalytic polypeptide 1): (TS28, RNA in situ) PMID:23920106
- Dnmt3b (DNA methyltransferase 3B): (TS25, RNA in situ) PMID:23920106
- Wnt5b (WNT family member 5B): (TS25, RNA in situ) PMID:21936019
- Wnt5a (WNT family member 5A): (TS25, RNA in situ) PMID:21936019
- Pms2 (PMS1 homolog2, mismatch repair system component): (TS28, RNA in situ) PMID:23920106; (TS25, RNA in situ) PMID:23920106
- Foxf1 (forkhead box F1): (TS25, RNA in situ) PMID:21905163
- Mlh1 (mutL homolog 1): (TS28, RNA in situ) PMID:23920106; (TS25, RNA in situ) PMID:23920106
- Aicda (activation-induced cytidine deaminase): (TS25, RNA in situ) PMID:23920106
- Fgf10 (fibroblast growth factor 10): (TS25, RNA in situ) PMID:21905163
- Mbd4 (methyl-CpG binding domain protein 4): (TS25, RNA in situ) PMID:23920106
- Tet2 (tet methylcytosine dioxygenase 2): (TS25, RNA in situ) PMID:23920106; (TS28, RNA in situ) PMID:23920106

Further genes annotated to more specific terms (25):
- Adgre1 (adhesion G protein-coupled receptor E1)
- Ddr2 (discoidin domain receptor family, member 2)
- Etv1 (ets variant 1)
- Fgf9 (fibroblast growth factor 9)
- Frzb (frizzled-related protein)
- Fzd7 (frizzled class receptor 7)
- Gata2 (GATA binding protein 2)
- Kdm1a (lysine (K)-specific demethylase 1A)
- Pelo (pelota mRNA surveillance and ribosome rescue factor)
- Rnf187 (ring finger protein 187)
- Ror1 (receptor tyrosine kinase-like orphan receptor 1)
- Rspo2 (R-spondin 2)
- Rspo3 (R-spondin 3)
- Rspo4 (R-spondin 4)
- Snai1 (snail family zinc finger 1)
- Snai2 (snail family zinc finger 2)
- Srd5a2 (steroid 5 alpha-reductase 2)
- Twist1 (twist basic helix-loop-helix transcription factor 1)
- Twist2 (twist basic helix-loop-helix transcription factor 2)
- Wnt11 (WNT family member 11)
- Wnt2 (WNT family member 2)
- Wnt2b (wingless-type MMTV integration siteWNT)
- Wnt3a (WNT family member 3A)
- Wnt9a (WNT family member 9A)
- Zeb2 (zinc finger E-box binding homeobox 2)
